Organism: Homo sapiens
Source: Harmonizome dataset Reactome Pathways 2024
Set type: pathway
Association: protein-pathway associations from curated pathways
Measurement: association by literature curation

Genes (11):
- ARSB (arylsulfatase B)
- GALNS (galactosamine (N-acetyl)-6-sulfatase)
- GLB1 (galactosidase beta 1)
- GNS (glucosamine (N-acetyl)-6-sulfatase)
- GUSB (glucuronidase beta)
- HGSNAT (heparan-alpha-glucosaminide N-acetyltransferase)
- HYAL1 (hyaluronidase 1)
- IDS (iduronate 2-sulfatase)
- IDUA (alpha-L-iduronidase)
- NAGLU (N-acetyl-alpha-glucosaminidase)
- SGSH (N-sulfoglucosamine sulfohydrolase)

Gene set: Mucopolysaccharidoses
Link: https://reactome.org/PathwayBrowser/#/R-HSA-2206281
